sonic
Homo sapiens, Harmonizome dataset GeneRIF Biological Term Annotations

Set type: biological term
Association: gene-biological term associations from literature-supported statements describing functions of genes
Measurement: association by literature curation

Genes (51):
LMBR1 CCND2 MAPK3 SOX2 SHH RHOA CDX2 SUFU ABCG2 NEWENTRY PVR GLI1 CD34 CCN1 BCL2 JUP ABO CXCL12 RACK1 GLI3 KIF7 SMO HHIP FGF4 ULK3
NR5A2 FANCC AKT1 PGF NRP1 ZIC2 CXCR4 LRP2 PTCH1 SERPINE2 MIR367 CTNNB1 GLI2 RAC1 TBC1D32 NANOG IHH KRAS NOTCH1 TP53 NFKB1 NEO1 TERT TGFB1 VEGFA
CDON
